Gene list: hsa-miR-1299
Species: Homo sapiens
Database: Harmonizome dataset TargetScan Predicted Nonconserved microRNA Targets
Description: microRNA 1299. microRNAs (miRNAs) are short (20-24 nt) non-coding RNAs that are involved in post-transcriptional regulation of gene expression in multicellular organisms by affecting both the stability and translation of mRNAs. miRNAs are transcribed by RNA polymerase II as part of capped and polyadenylated primary transcripts (pri-miRNAs) that can be either protein-coding or non-coding. The primary transcript is cleaved by the Drosha ribonuclease III enzyme to produce an approximately 70-nt stem-loop precursor miRNA (pre-miRNA), which is further cleaved by the cytoplasmic Dicer ribonuclease to generate the mature miRNA and antisense miRNA star (miRNA*) products. The mature miRNA is incorporated into a RNA-induced silencing complex (RISC), which recognizes target mRNAs through imperfect base pairing with the miRNA and most commonly results in translational inhibition or destabilization of the target mRNA. The RefSeq represents the predicted microRNA stem-loop. [provided by RefSeq, Sep 2009] (NCBI Entrez Gene Database, 100302167)
Link: http://www.targetscan.org/cgi-bin/targetscan/vert_70/targetscan.cgi?mirg=hsa-miR-1299
Set type: microRNA
Association: target gene-microRNA associations predicted using nonconserved miRNA seed sequences
Measurement: association by computational motif search

Genes (544):
PPIP5K2, KPNA5, HECA, ADGRF1, LSS, MRPL32, HHIP, PABPC1L2A, CCDC146, ZNF850, RASEF, CLK4, ATP13A3, DNMT3A, IL1RAPL2, SYNPO2, GPR3, ZEB1, PF4V1, GRIK1, RNF180, LCT, ZNF331, ACTL6A, DCLK3,
MASP1, IFNGR2, STAMBPL1, CRIPTO, SLC27A2, TRPC5, MTHFD2, ZBTB38, MAGI3, MAN2A1, GPRC6A, TAF12, TSNAX, CEP44, ACO1, PKHD1L1, ITGBL1, ANKMY2, B3GNT2, LRCH1, CLASP2, DNAJC5B, MLIP, KDM4D, CFLAR,
NAXD, CD99L2, SLC16A10, GJA3, RBM14, PCDH7, RBMS3, SETDB2, ZNF582, BRD10, CD24, CNMD, TIGAR, DISC1, TPP2, GFM1, CCER1, CEP162, LANCL1, CASP14, PHTF2, ZNF268, CPT1A, OOSP2, MS4A6A,
ATOH8, VAMP7, PFKFB2, SLC2A5, KRTAP1-3, KISS1R, THEMIS, FASTKD2, RAB20, MS4A3, SERPINB3, ABCA12, ACTR10, SPAM1, KDSR, SRSF8, CAST, ZNF584, QTRT2, LRRC10, ADAM23, VPS41, DOCK5, FANCF, ADAM21,
CDH1, CEP41, CYP11B1, CSNK1G3, MRS2, ENPP6, COL4A6, TWSG1, SHISA3, PARG, AK3, SPOP, ACOX3, HS3ST2, ATP5PO, EFEMP1, SLC14A2, KIF13A, GPR4, CETN3, AFG2A, GATD3, TNFRSF19, CHST11, SIGLEC15,
MAK, NINL, NELFCD, TIMM21, NSD2, SERPINB4, SH3PXD2A, NUDCD1, PRLR, SMIM7, CD200, SAV1, TIMM10B, CD84, CD86, RTN4IP1, PRKCB, ARHGAP6, ADPRH, PSME4, EXOSC1, ADGRG7, C10orf53, ADAT2, FN3KRP,
NUTM2D, CHDH, LGALSL, ZBTB22, HMCN1, HMX2, TOR2A, GSTM4, PRR20A, HES4, FABP3, HDX, PRR20B, ZFP36, CLLU1-AS1, PRR20C, PRR20E, SLC38A10, PLAAT5, KCNIP1, LRRTM4, PRR20D, ELMOD1, PCSK1, MYO15A,
ESPNL, BTN2A2, RYK, FECH, ODR4, MEGF10, TIPRL, COBLL1, CCNA1, KDM4E, SCML1, FBXO34, PCID2, GOLGA6A, ZDBF2, GHITM, PSG8, CD300LB, TBC1D9, ATP5MG, TMPRSS11B, PARP12, PSG7, SSUH2, BRWD1,
FLRT3, DCUN1D2, TRIM10, NRP2, GOLGA6D, GOLGA6B, MFF, EVI2A, FHL1, LAX1, PTGS1, ATP6V0C, CYP4F2, GOLGA6C, LUZP1, C22orf46P, DRC4, PSG4, MPZ, TPP1, GLI1, LRRC47, C6orf163, MORN4, CR1,
SESTD1, COG5, PMM2, DGKB, STX2, YY1, ARHGAP45, DRD1, SMARCE1, PPP1R1C, GATA6, CYP4F3, CIMIP1, WFDC6, CCDC47, TMEM217, C19orf12, PARP9, HSBP1L1, LMCD1, TTC23, GLE1, CCDC14, NUP210L, RIPOR2,
PLEK, FREM1, MMP28, FAXC, SNAPC3, TMEM70, TRIM44, SERPINI1, ZNF285, KAZALD1, RCOR2, SHC1, LINC02914, TEX15, SLC30A6, SH3BGRL2, SIAH1, PCNX2, TAF1B, TMTC1, HGSNAT, RTL8B, GRIA3, SYNPR, SIGMAR1,
GPR146, HLA-G, MMP13, FLG2, GRIPAP1, TMEM87B, ZNF362, ALG2, PNPLA8, MTMR6, RCAN2, DNAJA3, TKFC, HMGN5, NDUFA10, CYB5D1, TRAPPC11, BBS1, MID1, GIMAP6, GALNT10, NBR1, LURAP1L, CYP51A1, HOMEZ,
LOX, SPTLC3, SDHC, ARLN, SMTNL2, ARMC1, SAGE1, SPTLC1, RNF185, CHAD, ARSF, MDGA2, DSCC1, SEC24C, CILP2, UBE3A, CLYBL, STK10, TM6SF2, CLEC4D, OAS3, SUB1, JADE1, AHI1, PRKN,
WIF1, LRP2, CCM2L, PAQR3, GALC, CTBS, TIGD6, PIGS, PLAGL2, CDH3, ALX4, RSPH4A, RANBP3L, RBM18, H2BW2, ZNF84, ZNF280C, ZSWIM4, ANKIB1, LRIT3, OR11A1, CTSE, CEP43, APOLD1, SAA2,
SPPL3, DNLZ, ACTN2, DPY19L1, HIPK2, FPGT, SRSF9, MRPL15, UNG, IL1RAP, RRAS2, GATM, GPR15LG, LYPLA1, AK9, MC2R, OR2AG1, TRAFD1, ZNF451, CCT5, CFAP68, TFAP2E, GRB10, RCBTB1, PPM1E,
HLTF, DLAT, UGT2A1, KLK6, LPCAT2, ZNF674, PTK2, RLIM, FBXO45, EMC7, PTGS2, MYNN, IFNK, GPR12, TMEM45A, UGT2A2, OR2H1, TMEM167A, IGF2BP3, ZBTB8A, WDR33, ABCA5, BEST1, CHRNE, ZNF3,
FAM241B, ZCCHC8, CEBPZ, FOXA2, AGMO, NAXE, RALYL, GTF3C4, TBL2, LRRC75A, CAVIN2, ENPEP, PIP4K2C, FBXO38, ASB12, RTKN2, ZNF18, BDP1, TIA1, OR2C3, NUDT15, UGT3A2, UGT3A1, CLDN23, ZSCAN2,
JMJD4, IFNLR1, TRHDE, PROM1, CAPRIN1, DNMBP, EGLN3, FAM133A, SMCHD1, SGMS1, CRTAP, ANGEL2, RPE65, VGLL1, NUDT4, TMPO, NCALD, LINC02897, ST6GALNAC3, SRP19, SEPTIN2, ERCC2, ARHGEF7, ADAMTS3, CEP68,
PAQR5, C15orf62, CDX2, MAP6D1, KCNA3, LRRC31, TCFL5, ESCO2, CLRN1, NAV3, R3HCC1L, SLC39A3, MSTN, YIPF2, PADI1, LPIN1, CDC50A, HPS3, TXK, MYCL, DCAF10, ASB9, MPDZ, BCR, TMEM218,
ZNF510, VCL, DICER1, RHOBTB1, ANKRD65, MRPL14, PDE7A, TIAM1, TENT4A, RNFT1, ZNF620, ACSBG1, CA8, KIR2DL5A, SLC4A5, PLPPR2, TMEM74, NOL6, LUZP2, C1QTNF7, TMEM248, DENND4A, PNMA1, KRT26, LIX1L,
TRIB3, ZNF286A, ZNRF2, DNM1L, RYR3, CLMB, NICN1, PSIP1, GPM6B, KIR2DL5B, BECN1, ADGRE1, CPXCR1, CHMP7, RALGAPA2, SMARCAD1, OR51E2, TSPAN33, UTP25, PIK3IP1, SCD5, C17orf78, IQCB1, ZNF286B, OXR1,
AIRIM, TCF19, SPIN3, SPAST, SLC25A23, PAK3, PIP4P2, RPS6KA5, TMEM196, CRIPT, PPP2R2A, VSIG4, DDIAS, DLX4, PSMA2, PLPBP, SMURF2, FOXP4, ZNF135
